Organism: Schizosaccharomyces pombe
Source: Gene Ontology annotations
Aspect: molecular function
Evidence codes: IBA biological aspect of ancestor; IDA direct assay

Genes annotated directly (1):
- spo20: enables, IDA PMID:11294895; IBA

Genes annotated directly: enables, IBA (4):
- csr101 (sec14 family protein)
- csr102
- csr103 (sec14 family protein)
- pdr16 (sec14 family protein)

GO term: phosphatidylinositol transfer activity
Removes phosphatidylinositol from a membrane or a monolayer lipid particle, transports it through the aqueous phase while protected in a hydrophobic pocket, and brings it to an acceptor membrane or lipid particle.
Identifier: GO:0008526
Synonyms: phosphatidylinositol carrier activity
Parent terms: is a lipid transfer activity
